RIMONABANT
Homo sapiens, DGIdb

Targets (8):
- GMNN (geminin DNA replication inhibitor): DTC
- ABCC2 (ATP binding cassette subfamily C member 2): DTC
- ABCC3 (ATP binding cassette subfamily C member 3): DTC
- ABCC4 (ATP binding cassette subfamily C member 4 (PEL blood group)): DTC
- ABCC1 (ATP binding cassette subfamily C member 1 (ABCC1 blood group)): DTC
- GPR55 (G protein-coupled receptor 55): inhibitor; GuideToPharmacology
- CNR1 (cannabinoid receptor 1): inhibitor; ChEMBL, DTC, GuideToPharmacology, TEND, TdgClinicalTrial
- AR (androgen receptor): DTC
